Organism: Mus musculus
Source: miEAA, miRTarBase mature

microRNAs (10):
- mmu-miR-10a-5p
- mmu-miR-133a-3p
- mmu-miR-140-5p
- mmu-miR-155-5p
- mmu-miR-1a-3p
- mmu-miR-206-3p
- mmu-miR-22-3p
- mmu-miR-29a-3p
- mmu-miR-29b-3p
- mmu-miR-29c-3p

microRNA set: Hdac4
